Set: atrich
Species: Homo sapiens
Database: Harmonizome dataset GeneRIF Biological Term Annotations
Set type: biological term
Association: gene-biological term associations from literature-supported statements describing functions of genes
Measurement: association by literature curation

Genes (24):
ARID1A, ARID3B, ARID4A, BCL2, CCL5, CDH17, CDK6, CDKN1A, CHD9, CYBB, EP300, HBB, HMGB2, IGF2, KDM5B, MEOX2, MIR125A, MIR125B1, MIR125B2, MIR191, SATB1, SATB2, SPP1, TEAD1
